Organism: Mus musculus
Source: Mouse Genome Informatics, Mammalian Phenotype annotations of single-gene genotypes

Genes whose perturbation gives this phenotype (14):
- Bcl11b (B cell leukemia/lymphoma 11B): Bcl11b<m1Jpk>/Bcl11b<tm1Jpk> PMID:23727454
- Br (brachyrrhine): Br/Br<+> PMID:8379293
- Ccnd1 (cyclin D1): Ccnd1<tm1Dsn>/Ccnd1<tm1Dsn> PMID:7557388
- Far (first arch): Far/Far PMID:7440954
- Fgfr1 (fibroblast growth factor receptor 1): Fgfr1<tm2.1Cxd>/Fgfr1<+> PMID:10942429
- Fgfr2 (fibroblast growth factor receptor 2): Fgfr2<m1Sgg>/Fgfr2<+> PMID:20503384
- Fgfr3 (fibroblast growth factor receptor 3): Fgfr3<tm2Wei>/Fgfr3<+> PMID:10200283; Fgfr3<tm5.1Cxd>/Fgfr3<+> PMID:11181569
- Fig4 (FIG4 phosphoinositide 5-phosphatase): Fig4<plt1>/Fig4<plt1> PMID:23623387
- Foxa2 (forkhead box A2): Foxa2<tm1Jrt>/Foxa2<+> PMID:8069909
- jb (juvenile bare): jb/jb
- Lpar1 (lysophosphatidic acid receptor 1): Lpar1<tm1Mcox>/Lpar1<tm1Mcox> PMID:14697676
- Mast4 (microtubule associated serine/threonine kinase family member 4): Mast4<em1Sjkm>/Mast4<em1Sjkm> PMID:38945953
- Npr2 (natriuretic peptide receptor 2): Npr2<tm1Gar>/Npr2<tm1Gar> PMID:15572448
- Strada (STE20-related kinase adaptor alpha): Strada<em1Pbcr>/Strada<em1Pbcr> PMID:32457579

Further genes annotated to more specific terms (7):
E330023G01Rik Foxn3 Nfic Zmpste24 Lrp6 Wwp2 Antxr1

Phenotype: long incisors
increased length of the set of long teeth that are the most anterior and prominent in the jaw
Identifier: MP:0004831
Synonyms: increased incisor length; overgrown incisors
Parent terms: is a abnormal incisor morphology; is a macrodontia
Child terms with annotated genes: long lower incisors (5); long upper incisors (5)
